Transcription factor: ZNF883 (zinc finger protein 883)
Species: Homo sapiens
Database: ChEA3 tissue library, adipose
Content: genes co-expressed with the factor in samples of this tissue

Co-expressed genes (300):
NBEAP3 RPSAP41 LINC03124 MRPS31P4 FAM86FP AC108938.5 CDX1 CCDC192 SMURF2P1 ALX3 RAET1G SVIL2P ATE1OSP AC092835.2 RP11-145E5.5 ZNF57 RPL23AP1 RP11-55J15.2 MIPEPP3 SRP54-AS1 PYY ZNRF2P2 DUXAP8 RP11-96L14.7 RP4-614O4.11
RFPL1 RP11-425L10.1 YTHDF3 RAB3A NBDY PTCHD3P1 RPL23AP53 RP11-453E17.3 ANKFN1 PPP1R2 DDN CCL27 CSPG4P5 RP11-1223D19.1 KCNK4 PDE4DIPP4 RP13-33H18.1 SPTLC1P1 FSTL5 RP11-27I1.4 FAM86HP INHCAP AC007389.1 ANKRD18CP PFN1P3
RP11-727A23.1 EEF1DP2 AC005779.2 ENPP7P4 LYPD8 UBXN8 SCAMP1 AC093724.2 GLUD1P2 UPK1A RP11-343C2.9 CATSPERZ PFN1P6 SLC25A24P1 RP11-404P21.9 CTD-2666L21.1 RP11-123K3.4 HNRNPA1P7 RP11-111F5.5 ACMSD CDIPTOSP TMEM61 RPS21P4 CTD-2313N18.7 RPL23AP64
RP11-23J9.6 RP11-382B18.5 RP11-697N18.3 LINC00674 XX-FW81066F1.2 DEFB109B RP11-307N16.6 RP11-403F21.4 RP3-465N24.5 MRPL35P3 AC004381.8 PGBD4P3 WASHC2FP ALPI LRRC7 CTXN2 KDM8 RP11-795F19.5 CEP164P1 PPP1R2P1 AC007272.3 GLUD1P6 C3orf85 MRPL42P4 UGT2B17
RP11-343C2.7 RP1-37E16.12 CTD-2547E10.6 WASHC2EP ZNF705A RP11-77K12.5 CTC-295J13.3 RP11-84A14.6 GRM5 RP11-403I13.4 CPLX3 SPINK7 CLVS2 CEACAM20 RP11-496I2.5 RP11-15B24.3 DPPA2P4 CYP4A26P GPR79P FAM25A IFITM4P RP11-613H2.1 UBE2L2 STRIP1 AF001550.9
RAB40AL RP11-885B4.2 LGALS9DP AC144568.4 ZCCHC12 HCG22 RP11-74C1.2 ENPP7P3 AC000095.12 RNY4P13 CA7 CTD-2285G11.1 RP11-741G21.1 RP11-672F9.1 PFN1P4 RP11-330M2.4 SERTM2 H3P4 RP11-403I13.9 SYNJ2BP-COX16 RP11-303G3.6 RP11-433C9.3 DASS-23B5.1 RPS10P14 UBE2Q2P6
SLC39A12 ALPP CH17-270A2.2 KRTAP5-2 APOA4 CALML3 RP11-1223D19.2 CYP4A27P RP11-586K12.13 AC009120.3 RP11-6B6.3 OR52H2P RP3-391O22.3 SMIM2 TMEM191B PYY2 KCNJ4 PARP4P3 SI RP11-508N22.9 GJA9 RP11-157L3.6 FAM91A3P ANTXRLP1 GCSHP3
AC016582.2 LA16C-60H5.7 CCDC196 RP11-193F5.4 TRGV1 TMEM238L TRIM26BP SIGLEC22P CTD-2207L17.1 RP11-474N8.9 RP11-848P1.9 RPL7P42 FAM3D RP11-402G3.5 AP005242.1 RP11-848G14.2 CDH9 LCT BMS1P7 TDH DEFB109A GLUD1P3 ACSM4 HSFY2 COX7BP2
RP5-937E21.8 RP11-402G3.3 ANKRD62P1 FAM25BP CCDC150P1 RP13-210D15.4 GIMD1 ENPP7P1 RP13-210D15.9 RP11-204M4.2 HMGN2P38 CLCA4 BRINP3 UGT2B7 CHRM1 RP11-64D22.5 ERLEC1P1 NBPF5P RP11-392E22.5 PTP4A1P6 BMS1P4 KRT18P12 RP11-815J4.6 LY6D OR6F1
RP11-553K23.2 TPTE2P5 RP11-23J9.7 RP11-605P22.1 ST3GAL1P1 RP11-50E11.2 RP11-407P15.1 RP11-454P7.3 AGAP13P AC025263.3 MGAM2 ARSLP1 DEFB109D NDP RP11-104G3.2 RP11-113C12.4 ERICH6 ZP3RP HMGN2P27 CKS1BP7 HNRNPA1P57 CD99P1 ZNF705EP PTMAP4 OR2A4
VMA12 MS4A15 RP11-301M17.1 BMS1P22 RP3-511B24.5 DEFB131A RP11-89K11.1 RP11-65N13.6 RP11-81A22.5 BMS1P17 RP11-262H14.11 SERPINA15P RP11-505K9.4 SMIM10L2B AC023908.1 RP11-157F24.1 RPL13P6 FAM91A1 RP11-65B7.2 GLYCAM1 AC007228.8 RP11-401E9.3 PRSS51 RPL23AP11 AC055876.1
RP11-369J21.13 RP11-119D9.4 NUS1P2 ZBTB45P1 RP11-213G2.1 NR2E3 SNX18P26 RIOX1 SYT16 EVX1 RP11-100G15.12 SYT13 DMBT1 RAB28P5 MICE RP11-43F13.1 MISFA PPP1R2P4 LAMP5 DEFA6 RP4-533D7.3 MBL3P GPR61 RP11-119J18.1 CCDC181
